# autophagosome maturation

Organism: Canis lupus familiaris
Source: Gene Ontology annotations
Aspect: biological process
Evidence codes: IBA biological aspect of ancestor; IEA electronic annotation

Removal of PI3P and Atg8/LC3 after the closure of the phagophore and before the fusion with the endosome/lysosome (e.g. mammals and insects) or vacuole (yeast), and that very likely destabilizes other Atg proteins and thus enables their efficient dissociation and recycling.

Genes annotated directly: involved in, IEA (18):
- ATG14 (autophagy related 14)
- CHMP1A (charged multivesicular body protein 1A)
- CHMP2A (charged multivesicular body protein 2A)
- CHMP2B (charged multivesicular body protein 2B)
- CHMP3 (charged multivesicular body protein 3)
- CHMP4A (charged multivesicular body protein 4A)
- CHMP4C (charged multivesicular body protein 4C)
- CHMP7 (charged multivesicular body protein 7)
- EPG5 (ectopic P-granules 5 autophagy tethering factor)
- LAMP2 (lysosomal associated membrane protein 2)
- LIX1 (limb and CNS expressed 1)
- LIX1L (limb and CNS expressed 1 like)
- PIK3R4 (phosphoinositide-3-kinase regulatory subunit 4)
- SNAP29 (synaptosome associated protein 29)
- STX17 (syntaxin 17)
- UVRAG (UV radiation resistance associated)
- VPS16 (VPS16 core subunit of CORVET and HOPS complexes)
- VPS33A (VPS33A core subunit of CORVET and HOPS complexes)

Genes annotated directly: involved in, IBA; IEA (7):
MAP1LC3C, VCP, RUBCNL, AFG2B, SNX14, TECPR1, ATG12

Genes annotated directly: involved in, IBA (5):
A0A8I3N7J8, ATP6V0A4, ATP6V0A2, GABARAP, TCIRG1

Further genes annotated to more specific terms (2):
- VMP1 (vacuole membrane protein 1)
- ATP2A2 (ATPase sarcoplasmic/endoplasmic reticulum Ca2+ transporting 2)

Identifier: GO:0097352
Synonyms: autophagic vacuole fusion; autophagic vacuole maturation
Parent terms: is a protein-containing complex disassembly; part of macroautophagy
Child terms with annotated genes: autophagosome membrane docking (5)
